Transcription factor: TBX6 (T-box transcription factor 6)
Species: Homo sapiens
Database: ChEA3 tissue library, innate immunity
Content: genes co-expressed with the factor in samples of this tissue

Co-expressed genes (300):
SMYD4 PCDHGB8P RP11-208P4.1 NIFKP4 USP9YP4 NMUR1 NOSTRIN AC068044.1 RP11-451F14.1 CACNG2 HSP90AB7P PCDHGA3 VWA5B1 OR8S1 CSTL1 UPK1B PHF7 THAP6 TSGA13 MYCBPAP MLIP ZC3H12B ZNF233 ETF1P2 BMP3
CHRM5 YWHAQP5 RPSAP74 IL5RA HOGA1 DNAH2 FBXO24 GOLGA6L1 RP13-130D24.1 GPR26 DDX18P1 CYP4B1 KLF17 AP005901.1 EEF1DP4 BCAS1 NLRP8 CFAP107 OR7E59P KLK11 LETM2 AK4P2 RP11-100G15.12 IQCF1 OR7D2
MYLK4 ADRA1A GRM6 RP4-701O16.5 RP11-74C1.2 MOBP AC130709.1 CYP3A43 SLC2A11 SCB-64M4.1 FAM9B SSX2B TMEM105 C1QTNF9 PRLHR SRSF9P1 OPN1SW RP11-144C15.1 OR7A19P ZNF660 CFAP221 RP11-373N22.4 KATNBL1P3 CBX3P2 ZNF726
RP11-325L12.5 AC013399.3 BNIP3P8 PTTG1P1 HNRNPCP7 RP11-301G19.2 CYP4A22 AC011431.1 RP11-277I20.2 GLB1L3 SSX2 RP4-809F18.1 TBR1 FCF1P1 RP11-343C2.7 RP11-288C17.1 PRSS29P RP11-91P24.3 RP11-29O13.1 MAB21L4 RP11-117N2.2 ALB CHST4 FNDC9 RP3-465N24.5
AC002429.5 ZNF560 HMGN1P35 RP11-257K9.8 RP11-277I20.3 NPM1P11 ACAP1 APOC4 RP4-631H13.6 FAM153CP RAD17P2 LYPD8 CALM2P2 ASB4 SEC14L6 PHB1P3 CABP4 CYP27C1 IMMP1L ZNF239 RP11-570L14.1 HYKK TMEM220 ABRAXAS1 AC016549.1
AFP ARL17B RPL12P44 CTB-167G5.6 MDM4 SLC26A8 POLN AC010468.1 CFHR1 PHB1P9 TEX13C STMN1P1 CNGB1 KIR3DX1 SLC27A5 SHLD2P3 SEMA4F CFAP97D1 ACTG1P9 KCNC2 GYG2P1 SIMC1 NOXRED1 MMS22L FUT1
SLC25A35 FBXL18 ZBTB3 RP11-823P9.3 SAMD15 SERBP1P3 AC073551.1 RP11-307A17.2 POU5F1 RP11-169L17.3 SLC52A1 RAB40A CCL28 CMKLR2 AC233755.1 ARMC10P1 TRAPPC3L CFAP74 SLC6A20 RPS15AP1 ABCA11P EFCAB6 C6orf132 SBSPON TBCC
IZUMO2 FAM178B FUT2 DDX25 ZG16 CLUHP3 KCNA7 RP11-515E23.1 SLCO1A2 C12orf60 EFCAB12 GANC BRD3 RP1-308E4.1 AC079199.2 LINC03042 OLFML1 TRMT10B NWD1 KIF6 KCNK3 ZNF665 ZNF969P POTEC PRDM5
BCL2L15 RP11-760D2.13 DMKN KCNV1 CCDC83 CICP27 CTB-134H23.3 CTB-50L17.14 ZNF90P3 ATF7 FUT6 ZFP42 AL354828.1 EYS RP4-682C21.2 CCDC196 SLC25A41 MIOX IKZF3 GSTM2 SLC9A4 RNASE10 KCNAB3 ZNF672 CTD-2554C21.2
PATE4 PTGES3L PLPP2 PCDHGA8 PKD1L2 SUN3 MYO15A CHCHD3P3 ELAPOR1 HTN1 GDF5-AS1 WDR31 PLEKHB1 PDE4C TSPAN10 NCMAP CSRP3 BEST3 GCFC2 ANKRD23 RP11-226E21.4 GALR1 RP11-473P24.2 BCAN ADGRF1
CIBAR2 AC073333.1 PLEKHS1 MTCO1P25 FSD2 RP11-777J24.1 ZNF383 USP8 ZNF692 SLC22A11 DNAI7 LCA5L UGT2A1 TYW5 ZNF429 AC138517.6 SLC5A5 EPPIN ALOX12P1 INMT RP5-1198O20.5 SLC22A10 WTAPP1 CYP4A11 SPATA1
OR51E2 ABCA10 SYCP1 CHAF1B NPAP1 RP11-111M22.2 GUSBP2 RP11-383G6.4 RP11-77H9.1 FBXO17 FUT5 PMCHL1 RP11-23E10.4 BTNL9 EFCAB11 ANGPT4 RP11-644F5.10 DENND2C C6orf141 KLRD1 ZNF774 TMEM40 KIAA1210 ZNF99 PCDHB11
